microRNA set: NONMMUG001178
Species: Mus musculus
Database: miEAA, NPInter precursor

microRNAs (7):
- mmu-mir-222
- mmu-mir-208b
- mmu-mir-27a
- mmu-mir-224
- mmu-mir-27b
- mmu-mir-21a
- mmu-mir-375
